Organism: Caenorhabditis elegans
Source: Alliance of Genome Resources curated wild-type expression

Genes expressed here (6):
- srh-2 (G protein-coupled receptor;Serpentine Receptor, class H): (Nematoda Life Stage, immunohistochemistry) PMID:7781887
- elt-2 (Transcription factor elt-2): (Nematoda Life Stage, immunohistochemistry) PMID:9659934; (Nematoda Life Stage, in situ reporter) PMID:9659934
- F53H8.3 (Major facilitator superfamily (MFS) profile domain-containing protein): (Nematoda Life Stage, in situ reporter) PMID:11997343
- nhr-79 (Nuclear hormone receptor family member nhr-79;Nuclear receptor domain-containing protein): (Nematoda Life Stage, in situ reporter) PMID:11997343
- cln-3.1 (Battenin): (Nematoda Life Stage, in situ reporter) PMID:16435200
- rpl-5 (Large ribosomal subunit protein uL18): (Nematoda Life Stage, in situ reporter) PMID:11997343

Structure: int7R embryonic
Intestinal cell of the seventh intestinal ring, right side.
Identifier: WBbt:0004344
Parent terms: is a intestinal cell
